regulation of response to reactive oxygen species (GO:1901031)
Homo sapiens, miEAA, GO Annotations indirect mature

microRNAs (39):
- hsa-miR-143-5p
- hsa-miR-532-3p
- hsa-miR-5698
- hsa-miR-6879-3p
- hsa-miR-6884-3p
- hsa-miR-6877-3p
- hsa-miR-5693
- hsa-miR-3622b-5p
- hsa-miR-3652
- hsa-miR-15a-3p
- hsa-miR-1260a
- hsa-miR-612
- hsa-miR-6819-3p
- hsa-miR-124-3p
- hsa-miR-504-3p
- hsa-miR-5189-5p
- hsa-miR-500b-3p
- hsa-miR-122-5p
- hsa-miR-6872-3p
- hsa-miR-215-3p
- hsa-miR-6773-3p
- hsa-miR-4430
- hsa-miR-543
- hsa-miR-3187-5p
- hsa-miR-1972
- hsa-miR-1224-3p
- hsa-miR-1285-3p
- hsa-miR-4772-5p
- hsa-miR-6805-3p
- hsa-miR-5691
- hsa-miR-4486
- hsa-miR-3194-3p
- hsa-miR-622
- hsa-miR-3135b
- hsa-miR-4314
- hsa-miR-6860
- hsa-miR-5189-3p
- hsa-miR-6499-3p
- hsa-miR-383-5p
